Organism: Homo sapiens
Source: Harmonizome dataset TISSUES Text-mining Tissue Protein Expression Evidence Scores
Set type: tissue
Association: protein-tissue associations from automated text-mining of biomedical literature
Measurement: association by text-mining

Genes (1014):
BPIFA1 CFTR RNASE3 DCXR CNGA2 TMTC1 TAC1 CNGA4 CD79A IL5 CYP2A13 MUC5B ASCL1 NPS HRH1 CNGB1 ADCY2 CYP2A6 ICAM1 ANO2 CD4 TSLP CSF2 GAP43 CALCA
BPI GNRH1 ALB RIC8B NPY EBF1 SLC22A20P BPIFA2 UGT2A1 NEUROG1 KNG1 MED28 CALM3 CALM2 CALM1 CD68 CCR3 IL1B ADCY3 BPIFB4 LTF IL4 CXCL8 BPIFB3 VIP
ELANE ZNF423 GUCY2D ANOS1 LYZ TNF CNGA3 NGF TGFB1 NCAM1 ENO2 CLCA1 TH KIRREL2 GCDH CMA1 SCGB1A1 CYP2B6 CALB2 GNGT2 VCAM1 PCNA ROBO2 KIF22 MMP9
SCGB1C1 U2SURP NGFR LBP OLFM2 TRPV1 TAAR2 CYP2E1 TACR1 CYP2F1 NES MME EPX BDNF FN1 INS MRPL4 LCN1 TRAPPC5 TNC OCLN CCL17 CLDN1 TRPM5 PDE1C
CLDN7 MPO DEFB4A OR6Y1 GLB1 OR1D2 GSTA3 GSTA4 GSTA2 ALPP LHX2 GSTA1 FEZF1 ACTB SCGB1D4 TJP1 UMODL1 GATA3 BEX2 OR2H1 GRK3 PTGDR2 ACTG1 ZNF521 DECR1
TLR4 BEX1 SEMA3A FOS MARVELD2 PRTN3 SIX1 POR CLCA4 SELE TAAR5 HDC CFAP57 TLR2 RTP2 SLPI GDF11 IGSF8 TBX21 HES5 LGALS4 CLCA2 CXCL10 NCALD TLR3
TAAR1 MMP2 DLX5 AQP5 HPGDS S100A5 FOXP3 PAX6 NSUN3 NSUN4 OR3A1 FGF2 VN1R1 NSUN6 NRP2 NEUROD1 TIMP1 CALB1 EBF3 TSHZ1 DRC2 CEP290 LMLN SERPINE2 CCL11
LRRC3B LGALS1 POFUT4 NRP1 BBS4 CYSLTR2 MUC2 PTGDS CYP1A2 NSUN7 SYP IL13 DRAXIN DNAI1 STAM2 APLP2 TRPA1 FGFR1 CCL7 GFAP BEST2 NTF3 SLC35A2 MIR187 CASP3
FOXG1 MECP2 MUC4 TSPO CYP4B1 IL6 OR2W3 EMX1 NR3C1 NXNL2 CD86 EGFR PLCXD3 AREG TRPM8 TP53 SEC11A EBF2 OR51E2 CCL24 ADH5 MMD SUCLG2 ALPG ALPL
SEMA3F TIMP2 IL9 SMAD1 F2RL1 CCL26 NOS3 HNMT CCL13 EPHA5 P2RY2 MAP1B BPIFB1 IL16 HMOX2 AMER3 TRPV3 ACE SDAD1 CD1C PTGS2 IL9R CCL1 CLCN3 CAPS
ATF5 B3GNT1 DEFB1 EMX2 AGAP2 OR4N4 DNAH8 NOTCH1 KRT14 TAAR6 NPY1R NMNAT2 CNGA1 TAX1BP1 STOM SLC24A1 CDH1 RAP1GAP2 PPIG IARS1 CCL2 NFIC CD80 NFIX GRP
IVNS1ABP PRNP BPIFB2 DNTT CYP1A1 EBF4 USP12 ALDH1A3 PCDH11Y GNRHR HRH3 CREB1 MNX1 SCGB2A1 KIRREL3 B3GAT2 EFNA3 POMC GUCY1B2 GUCY1A2 SAMD4B GNA15 B3GAT1 ATP6V1E1 CCL5
RIPPLY3 CCL20 PLCB2 CDH2 PCDH11X GNA11 JUN DNAH5 UGT2A3 NFIA NPR1 CRLF2 MCM8 ANO1 GAPDH SEMA4B FEZF2 CCL22 B9D2 PROKR2 GUCY2F ACHE GPR27 SCNN1A H2BC21
PDE4A KLF7 NDUFA9 CST4 TACR2 IL32 MIRLET7E PTGER4 NOS2 VEGFA DDX21 CHGA CARD17P DYNC2LI1 AICDA PRDX6 HES6 PLCD3 ADRB2 RPS6KA1 EML5 REG3G CST1 SST UBXN1
SFTPA1 NOD1 OTX2 STATH GUCY2C IK S100A7 DSCAM SCARB2 LAP3 CAMP MX1 CYP2S1 SLC22A8 DNAAF11 ERMN SORD MUC7 ACVRL1 SQOR INSM1 CA2 ACP3 ASNS UGT1A7
CHD7 CCR8 CD36 SLC22A9 IL17RB IL3 HSPA4 UGT1A10 UGT1A8 UGT1A5 CA6 UGT1A4 CD40 NPPC LAMB2 PDE1A GNAT3 ST3GAL6 CDC37L1 CHRM3 STAT6 TLR9 TGFB2 NPR2 SIX5
NDUFB11 IRF7 RNASE2 MEGF11 NXNL1 IL17D NOCT KCNT2 UGT1A9 CXCL5 PCDH10 GCLC TBXA2R CD34 ANXA1 ERBB4 CYP2C18 ST3GAL4 SCARB1 CXCR1 HRH4 TNFRSF14 HMOX1 RTP1 IGF1
MUC16 SIX4 EYA2 KRT8 SLC15A4 BPIFC CXCL1 C2CD4B MAPT CA11 CXCL2 ATP6V1B2 IFT122 GNRHR2 SIAH2 IFT140 IFT52 DRC4 ZNF195 BGN DES MYO7A NOTCH2NLA SOD2 NOTCH2
PCDH20 HAND1 ABI3BP LCMT2 FOXA1 UGT1A1 IFNA1 SPRR1B FOXJ1 MECOM AOC3 CRMP1 MSX1 MXD4 CETN2 EDN1 GRM1 CYP3A4 PIK3CB TIMD4 GAL NSUN5 GJA1 RGS3 HBA2
ABLIM1 IGSF9 RIGI CCL3 KLF10 ULBP3 APOE DBH LGALS7 TTC8 CLC NRTN ADAM21 GDNF FGF1 AQP3 PLXDC2 SUCLG1 CETN3 KRTDAP SCN9A COLQ RTN4RL1 NEUROG2 CXCL6
DSCAML1 RPS6KA5 OR51E1 IL10 MS4A2 NPAT GJD2 KDM1A PCDH19 IL2RA CA14 DEFB103A NLRC3 PCLAF TMPO IL17A UGT1A3 ITGAM PDE5A P2RX1 LGR5 XPNPEP1 OR1J2 TFF1 ITPR3
HRH2 ITGA4 CAT CNTN2 NFIB DUOX2 CCL8 P2RX3 TST TUBA1A AQP4 SULT1C2 RPGR LUM TF CTLA4 TERT CCL19 SMPD1 HMCN1 NEFM DMKN ATP6V1A PANX1 CNTF
MYBL1 EFEMP1 HSF4 JPH4 ADIPOR1 BRS3 SCNN1G KRT77 BMP2 IL1A PACS1 GNAO1 CHAT MAP2 CNTLN PTGS1 CDH15 P2RY11 PPAN-P2RY11 PSPN APLP1 OAS1 FGF8 GUCY1A1 IL25
TRPV4 ADCY8 MAB21L1 DEFB103B RYK NOD2 HSPA8 GNRH2 MYCBP2 MLANA CHL1 MUC19 RASGRP4 SALL3 DDX19B ERBB3 LFNG ARRB2 USH2A SCGN CYP20A1 TNFSF4 DPYSL5 RHO TLR7
FZD7 GPR162 LEPR SDHD EGLN2 CLDN4 RFC1 AQP1 CYSLTR1 ABCB1 CAPZA1 GYPC SARM1 KRT18 MMP1 CCL28 TESC KRT15 LEP SRSF10 NQO1 DACH2 NRCAM PUS3 LTC4S
NAV2 IFT57 SIM2 ATP5MC3 TET3 GUCY1B1 CITED2 CDH10 REEP1 SLC24A4 GOPC MMP12 FLNC CHIA EFNA5 PHF13 NANS SLC25A1 AQP12B TARS1 PRSS50 ELK4 UNCX SELP KIFAP3
IL1RAPL1 CROCC CYP26B1 CNTN4 AQR ACTL6A PDE6C NEU4 SEMA4C OLIG3 STMN2 NAAA IGKV1-17 MKS1 C5AR1 UBE3C DMBX1 NAGA BIN3 DNMT3A BAX KCNN2 EBAG9 CELSR2 RNF25
NOTCH3 NFAM1 PYM1 SYNPR CHPF PITPNM1 ROBO1 COL26A1 FST PLA2G2E DMBT1 DPF2 TBK1 SCN8A SCN3A TRIM33 OLFML3 EMILIN1 RBFOX3 DNAH9 CHIT1 PTPRZ1 ARL3 AOAH ABCE1
NOTCH4 CASP5 PRKRA NALF2 INVS SLC26A8 BTG4 SPA17 CYP2J2 DCBLD2 GJB4 YME1L1 OCM2 PCNT CXXC5 CDKN2D OCM AMER1 KIF14 CYP2W1 MID2 MUC1 SLC5A7 TNFSF15 ELAVL3
ADGRE3 RORC FHIT CHST6 SPINK5 RGS1 ALOX5 NLRP7 LGALS7B IL22RA1 MS4A3 ST6GAL2 IL33 CHST4 MGP ELF3 NUDC SCGB2A2 HIF1A HMX2 MTR NCR3 FUT3 ERG OS9
DEFA5 MAP9 IL17RD LTB4R SCGB1D2 ID4 RYBP CSF2RA AQP12A SV2B DSG2 POSTN P4HTM PLEKHG5 NOVA1 NOX4 BANF1 CD209 SCGB3A2 CXCR3 SRCIN1 ST3GAL3 ITPR1 KRT6B SYK
PADI2 SMC1A STAB2 ARHGEF12 MRC1 TACR3 BTNL2 FAF1 NSMF REEP5 MPDZ SOX2 FCER1A SMAD2 ERH KIF17 PIGR PLXNB2 ITGAV YBX2 GNAQ GAD2 KIF3B TAC4 CPA4
PLXNA3 TEF ZCCHC7 UBP1 MSX2 TOM1 NDUFS2 TUBB2A KCNN3 ARHGEF1 IRX2-DT CD163 CELSR1 CD19 LGALS9 RGS2 TFF3 HACD1 MMRN1 CXCR2 CLEC4C MAP6 NMBR TIMP4 CNGB3
CD300A CXCL11 HBG2 PHYH ALOX5AP NARS1 LIFR POMP KRT7 FLT1 S100A8 HOMER2 AQP11 IL17RA CPA3 TUBB KRT5 BACE1 FPR1 DARS1 HCN4 IDO1 CDH8 PLXNA4 SCGB3A1
NRG2 NUTF2 TRPC7 PLXNA1 SEMA4A CAV2 CCL18 PIK3CG PODXL KIF1A EPHB2 MMP17 YWHAH PANX2 PTGES HCN1 HLA-DRB1 MMP7 HMGB1 NPC1 SLC22A10 UAP1 ADAM33 XPR1 GSTM3
ADGRE1 KRT10 SLC17A6 IL17C PLEK SPRY4 GCAT LEF1 DCX VEGFB TAS1R2 NOP2 NSUN2 PRSS8 CMIP PADI4 GABBR1 ADCY4 IFT88 HBA1 FPR2 TNFRSF13B DSG1 CD69 OLFM4
TSGA10 CDH4 CETN1 IL22 DVL3 IGBP1 ADAM2 LMO1 ADCY7 ARL2 UGT3A1 MKI67 SCNN1B ATP7A UGT1A6 DSG3 PLCD1 RCOR1 OTX1 GJC1 C1QBP RTN4RL2 PDCD1LG2 SLC8A1 DPYSL3
DGCR8 HPCA NRXN1 FLI1 GTF2IRD1 TAAR8 CASS4 HSPE1 PER1 CNTN6 GFRA1 CD38 SNRPD1 MRI1 EPHX1 NTF4 ADCY5 ROBO3 IGLV2-8 RNF11 BRMS1 SEPTIN2 ORMDL3 ARL2BP CCL23
PTPRN OR10K1 FCER2 IYD MET FLII BRMS1L NIPBL MC1R ARSH AQP2 GSTM1 PTPRN2 LTA CAPN15 ITGB2 KCNC4 VCAN KRTAP1-3 OIT3 CD22 MEA1 ADCY1 ARTN COL17A1
CYP1B1 ADCY9 IL17RC CASP9 TRO RAG1 KRTAP1-1 KCNK6 KRAS CD46 ACP2 SLC4A9 SLC18A3 IL33R HPD TGFB3 PHIP NOX3 KRT4 SLC15A3 CELA3B EPHA4 SELPLG CTH TRPV2
MAPK3 HLA-C NUCB2 RBP2 TGFBR2 NTN1 TBR1 PAX9 IGFBP6 SOX10 GRB2 TRPC1 BMP4 NCF4

Gene list: respiratory mucosa
The mucous membrane lining the respiratory tract. (BRENDA Tissue and Enzyme Source Ontology, BTO_0000973)
